hereditary spastic paraplegia 9B
Drosophila melanogaster, Alliance of Genome Resources disease annotations

A hereditary spastic paraplegia that has material basis in autosomal recessive homozygous or compound heterozygous mutation in the ALDH18A1 gene on chromosome 10q24.

Identifier: DOID:0110825
Synonyms: autosomal recessive complex spastic paraplegia type 9B; autosomal recessive spastic paraplegia 9B; SPG9B
Parent terms: is a autosomal recessive disease; is a hereditary spastic paraplegia
Evidence codes: IEA electronic annotation

Associated genes (1):
- P5CS (Delta[1]-pyrroline-5-carboxylate synthase): implicated via orthology, IEA based on ALDH18A1 (Hsa)
